Organism: Rattus norvegicus
Source: Gene Ontology annotations
Aspect: biological process
Evidence codes: ISO sequence orthology

Genes annotated directly (1):
- Celf4 (CUGBP, Elav-like family member 4): acts upstream of or within, ISO

GO term: regulation of retina development in camera-type eye
Any process that modulates the frequency, rate or extent of retina development in camera-type eye.
Identifier: GO:1902866
Synonyms: regulation of retina development in camera-style eye
Parent terms: is a regulation of developmental process
Regulates: regulates retina development in camera-type eye
